microRNA set: GCUGUCA
Species: Mus musculus
Database: miEAA, miRBase Seed family mature

microRNAs (1):
mmu-miR-7243-5p
